Organism: Canis lupus familiaris
Source: Gene Ontology annotations
Aspect: biological process
Evidence codes: IBA biological aspect of ancestor; IEA electronic annotation

Genes annotated directly (3):
- CEND1: involved in, IBA; IEA
- FAIM2 (Fas apoptotic inhibitory molecule 2): involved in, IEA
- FOXP2 (forkhead box P2): involved in, IEA

GO term: cerebellar Purkinje cell differentiation
The process in which neuroblasts acquire specialized structural and/or functional features that characterize the mature cerebellar Purkinje cell. Differentiation includes the processes involved in commitment of a neuroblast to a Purkinje cell fate. A Purkinje cell is an inhibitory GABAergic neuron found in the cerebellar cortex that projects to the deep cerebellar nuclei and brain stem.
Identifier: GO:0021702
Parent terms: is a cell differentiation in hindbrain; is a central nervous system neuron differentiation; is a GABAergic neuron differentiation; part of cerebellar Purkinje cell layer formation
